Organism: Mus musculus (genes given as human orthologs)
Source: Harmonizome dataset MPO Gene-Phenotype Associations
Set type: phenotype
Association: gene-phenotype associations from phenotyping studies of knockout mice
Measurement: association by various assays depending on phenotype

Genes (11):
ADRA1B CSF1R FSHR GAL GHR GSX1 LHCGR NKX2-1 SIRT1 TNF VIP

Set: abnormal testes secretion
anomaly in the production and/or release of hormones from testicular tissue (Mammalian Phenotype Ontology, MP_0002782)
Link: http://www.informatics.jax.org/searches/Phat.cgi?id=MP:0002782
